# catalytic complex (GO:1902494)

Organism: Rattus norvegicus
Source: miEAA, GO Annotations indirect mature

microRNAs (4):
rno-let-7a-5p, rno-miR-1-3p, rno-miR-181d-3p, rno-miR-29b-3p
